Organism: Homo sapiens
Source: Harmonizome dataset PFOCR Pathway Figure Associations 2023
Set type: pathway

Genes (15):
ATP2A3, BCL2, BCL2A1, CREM, DAPP1, DDB2, ETS1, HMMR, RTKN, SCARB1, SRGN, TRA, TRIM22, UPP1, VASP

Set: PMC3041769__F4
Antibodies against CD20 or B-Cell Receptor Induce Similar Transcription Patterns in Human Lymphoma Cell Lines (Pathway Figure Optical Character Recognition, )
Study: PMC3041769
Link: https://pfocr.wikipathways.org/figures/PMC3041769__F4.html
